Organism: Caenorhabditis elegans
Source: Gene Ontology annotations
Aspect: biological process
Evidence codes: IBA biological aspect of ancestor

Genes annotated directly (2):
- tag-307 (ApaG domain-containing protein): involved in, IBA
- rev-1 (DNA repair protein REV1): involved in, IBA

GO term: error-free translesion synthesis
The conversion of DNA-damage induced single-stranded gaps into large molecular weight DNA after replication by using a specialized DNA polymerase or replication complex to insert a defined nucleotide across the lesion. This process does not remove the replication-blocking lesions but does not causes an increase in the endogenous mutation level. For S. cerevisiae, RAD30 encodes DNA polymerase eta, which incorporates two adenines. When incorporated across a thymine-thymine dimer, it does not increase the endogenous mutation level.
Identifier: GO:0070987
Parent terms: is a translesion synthesis
